L-serine:pyruvate transaminase activity
Bos taurus, Gene Ontology annotations

Catalysis of the reaction: L-serine + pyruvate = 3-hydroxypyruvate + L-alanine.

Identifier: GO:0004760
Synonyms: L-serine-pyruvate transaminase activity; serine-pyruvate aminotransferase activity
Parent terms: is a L-alanine:oxo-acid transaminase activity
Aspect: molecular function
Evidence codes: IEA electronic annotation

Genes annotated directly (1):
- AGXT (alanine--glyoxylate aminotransferase): enables, IEA
